Matrix metalloproteinase (MMP)
Therapeutic Target Database, successful target

Synonyms: Matrix metalloproteinase

Drugs by highest clinical status
Approved: Abametapir
Phase 1/2: S-3304 (inhibitor); BLZ-100 (inhibitor)
Discontinued in Phase 1: ABT-518 (inhibitor); D-1927 (modulator); S-3536 (inhibitor); BB-2983 (modulator); ONO-4817 (inhibitor)
Application submitted: DFD-11 (inhibitor)
Terminated: D-9120 (inhibitor); D-5410 (modulator); AG-2024 (modulator); BE-16627B (modulator); GI-129471 (modulator); CP-471358 (inhibitor); AG-3296 (modulator); BB-1433 (inhibitor)
Investigative: PNU-248686A (modulator)
